# f13b

Organism: Homo sapiens
Source: Harmonizome dataset GeneRIF Biological Term Annotations
Set type: biological term
Association: gene-biological term associations from literature-supported statements describing functions of genes
Measurement: association by literature curation

coagulation factor XIII, B polypeptide. This gene encodes coagulation factor XIII B subunit. Coagulation factor XIII is the last zymogen to become activated in the blood coagulation cascade. Plasma factor XIII is a heterotetramer composed of 2 A subunits and 2 B subunits. The A subunits have catalytic function, and the B subunits do not have enzymatic activity and may serve as a plasma carrier molecules. Platelet factor XIII is comprised only of 2 A subunits, which are identical to those of plasma origin. Upon activation by the cleavage of the activation peptide by thrombin and in the presence of calcium ion, the plasma factor XIII dissociates its B subunits and yields the same active enzyme, factor XIIIa, as platelet factor XIII. This enzyme acts as a transglutaminase to catalyze the formation of gamma-glutamyl-epsilon-lysine crosslinking between fibrin molecules, thus stabilizing the fibrin clot. Factor XIII deficiency is classified into two categories: type I deficiency, characterized by the lack of both the A and B subunits; and type II deficiency, characterized by the lack of the A subunit alone. These defects can result in a lifelong bleeding tendency, defective wound healing, and habitual abortion. [provided by RefSeq, Jul 2008] (NCBI Entrez Gene Database, 2165)

Genes (2):
- F13B (coagulation factor XIII B chain)
- F13A1 (coagulation factor XIII A chain)
